Relations of Homo sapiens SNORA66 in curated interaction databases, through Pathway Commons

SNORA66 interacts with NHP2 (BioGRID) [PMID 33852194]; SHMT2 (BioGRID) [PMID 22658674].